# Charcot-Marie-Tooth disease type 4H

Organism: Saccharomyces cerevisiae S288C
Source: Alliance of Genome Resources disease annotations
Evidence codes: IEA electronic annotation

A Charcot-Marie-Tooth disease type 4 that has material basis in mutations in the gene encoding frabin (FGD4).

Associated genes (2):
- ROM1 (Rho family guanine nucleotide exchange factor ROM1): implicated via orthology, IEA based on exc-5 (Cel)
- ROM2 (Rho family guanine nucleotide exchange factor ROM2): implicated via orthology, IEA based on exc-5 (Cel)

Identifier: DOID:0110192
Synonyms: Charcot-Marie-Tooth disease, autosomal recessive, type 4H; Charcot-Marie-Tooth disease, demyelinating, autosomal recessive, type 4H; Charcot-Marie-Tooth disease, demyelinating, type 4H; Charcot-Marie-Tooth neuropathy, type 4H; CMT4H; FGD4-RELATED CONDITION
Parent terms: is a Charcot-Marie-Tooth disease type 4; is a autosomal recessive disease
